mmu-miR-1298-5p
Mus musculus, DIANA-TarBase v9

Targets supported by HITS-CLIP (1):
- Tnrc6b (trinucleotide repeat containing 6b)
